# lymphedema

Organism: Homo sapiens
Source: Alliance of Genome Resources disease annotations
Evidence codes: IAGP association of genotype and phenotype; IEP expression pattern

A lymphatic system disease that is characterized by the abnormal accumulation of lymph fluid in the body's tissues, leading to swelling.

Associated genes (5):
- PGF (placental growth factor): marker, IEP PMID:20889885
- PTPN14 (protein tyrosine phosphatase non-receptor type 14): implicated, IAGP
- FOXC2 (forkhead box C2): implicated, IAGP PMID:15523639; IAGP PMID:11371511
- GJC2 (gap junction protein gamma 2): implicated, IAGP PMID:20537300; IAGP PMID:21266381
- ACTA2 (actin alpha 2, smooth muscle): marker, IEP PMID:21510802

Further genes annotated to more specific terms (17):
- ADAMTS3 (ADAM metallopeptidase with thrombospondin type 1 motif 3)
- ANGPT2 (angiopoietin 2)
- CALCRL (calcitonin receptor like receptor)
- CCBE1 (collagen and calcium binding EGF domains 1)
- CELSR1 (cadherin EGF LAG seven-pass G-type receptor 1)
- EPHB4 (EPH receptor B4)
- ERG (ETS transcription factor ERG)
- FAT4 (FAT atypical cadherin 4)
- FLT4 (fms related receptor tyrosine kinase 4)
- IKBKG (inhibitor of nuclear factor kappa B kinase regulatory subunit gamma)
- KIF11 (kinesin family member 11)
- MDFIC (MyoD family inhibitor domain containing)
- PIEZO1 (piezo type mechanosensitive ion channel component 1 (Er blood group))
- SOX18 (SRY-box transcription factor 18)
- THSD1 (thrombospondin type 1 domain containing 1)
- TIE1 (tyrosine kinase with immunoglobulin like and EGF like domains 1)
- VEGFC (vascular endothelial growth factor C)

Identifier: DOID:4977
Synonyms: early onset lymphedema; lymphatic edema; lymphedemas; lymphoedema; Nonne Milroy disease; Nonne Milroy lymphedema
Parent terms: is a lymphatic system disease
Child terms with annotated genes: yellow nail syndrome (1); hereditary lymphedema (13); microcephaly with or without chorioretinopathy, lymphedema, or mental retardation (1); Hennekam syndrome (3); ectodermal dysplasia and immunodeficiency 1 (1); hypotrichosis-lymphedema-telangiectasia syndrome (1); lymphedema-distichiasis syndrome (1)
